Organism: Rattus norvegicus
Source: Gene Ontology annotations
Aspect: biological process
Evidence codes: ISO sequence orthology

Genes annotated directly (1):
- Pax2 (paired box 2): involved in, ISO

GO term: positive regulation of optic nerve formation
Any process that activates or increases the frequency, rate or extent of optic nerve formation.
Identifier: GO:2000597
Parent terms: is a positive regulation of developmental process; is a regulation of optic nerve formation
Regulates: positively regulates optic nerve formation
